Organism: Homo sapiens
Source: Enrichr library Rummagene transcription factors
Set type: gene sets mined from supplementary tables of open-access papers
Resource: https://rummagene.com/

Genes (50):
- NGF (nerve growth factor)
- NGFR (nerve growth factor receptor)
- NLK (nemo like kinase)
- NMI (N-myc and STAT interactor)
- NOS1 (nitric oxide synthase 1)
- NOS2 (nitric oxide synthase 2)
- NOS3 (nitric oxide synthase 3)
- NOTCH1 (notch receptor 1)
- NOX1 (NADPH oxidase 1)
- NOX3 (NADPH oxidase 3)
- NPPA (natriuretic peptide A)
- NR1I2 (nuclear receptor subfamily 1 group I member 2)
- NR4A1 (nuclear receptor subfamily 4 group A member 1)
- NRAS (NRAS proto-oncogene, GTPase)
- NT5E (5'-nucleotidase ecto)
- NYX (nyctalopin)
- OSM (oncostatin M)
- OSMR (oncostatin M receptor)
- P4HB (prolyl 4-hydroxylase subunit beta)
- P4HTM (prolyl 4-hydroxylase, transmembrane)
- PCK2 (phosphoenolpyruvate carboxykinase 2, mitochondrial)
- PDGFA (platelet derived growth factor subunit A)
- PDGFB (platelet derived growth factor subunit B)
- PDGFC (platelet derived growth factor C)
- PDGFD (platelet derived growth factor D)
- PDGFRA (platelet derived growth factor receptor alpha)
- PDGFRB (platelet derived growth factor receptor beta)
- PDHA1 (pyruvate dehydrogenase E1 subunit alpha 1)
- PDHA2 (pyruvate dehydrogenase E1 subunit alpha 2)
- PDHB (pyruvate dehydrogenase E1 subunit beta)
- PDK1 (pyruvate dehydrogenase kinase 1)
- PDK3 (pyruvate dehydrogenase kinase 3)
- PDPK1 (3-phosphoinositide dependent protein kinase 1)
- PDPK2P (3-phosphoinositide dependent protein kinase 2, pseudogene)
- PECAM1 (platelet and endothelial cell adhesion molecule 1)
- PFKFB3 (6-phosphofructo-2-kinase/fructose-2,6-biphosphatase 3)
- PFKL (phosphofructokinase, liver type)
- PGF (placental growth factor)
- PGK1 (phosphoglycerate kinase 1)
- PHF11 (PHD finger protein 11)
- PHLPP1 (PH domain and leucine rich repeat protein phosphatase 1)
- PIAS1 (protein inhibitor of activated STAT 1)
- PIAS2 (protein inhibitor of activated STAT 2)
- PIAS3 (protein inhibitor of activated STAT 3)
- PIAS4 (protein inhibitor of activated STAT 4)
- PIBF1 (progesterone immunomodulatory binding factor 1)
- PIGU (phosphatidylinositol glycan anchor biosynthesis class U)
- PIK3AP1 (phosphoinositide-3-kinase adaptor protein 1)
- PIK3CA (phosphatidylinositol-4,5-bisphosphate 3-kinase catalytic subunit alpha)
- PIK3CB (phosphatidylinositol-4,5-bisphosphate 3-kinase catalytic subunit beta)

Set: PMC9209555-12288 2021 1474 MOESM1 ESM.docx-0-NFKB1 NFKB1
Study: PMC9209555
